# NKX2-5 (NK2 homeobox 5)

Organism: Homo sapiens
Source: ChEA3 tissue library, circulatory
Content: genes co-expressed with the factor in samples of this tissue

Co-expressed genes (300):
XK, DOK7, ATP1A3, MLF1, ADAM11, MAPKAPK3, OPLAH, COQ8A, IGSF3, AC007325.4, DBNDD2, BRSK2, RIMKLA, EEF1A2, RASGEF1C, VSTM1, ARIH2, MNX1, TINAG, FBXO2, UGT2B7, CASZ1, TERT, C1QL4, C1QL1,
NOTUM, AP1M2, S100A2, FITM2, LRRN4, CATSPERZ, KRT8, LSR, ZBED10P, TP73, LARGE2, CD70, SLC4A3, H2AB3, KREMEN2, RP5-1073F15.1, PDZD4, MANEAL, NETO1, DOCK3, PAX2, INSM2, PDZK1IP1, GJB3, NEUROG2,
LRTM2, RARRES2P6, FAHD2B, PRKCZ, CSPG5, NBEAP3, ZIC2, BEGAIN, USP43, CA10, KISS1R, PKP3, CDRT15P10, WNK2, ADGRB1, WWOX, ZBED2, CAPSL, PHF21B, PRSS22, MT1JP, KRT32, NCOR1P1, GALNT14, ARHGEF16,
CLPSL2, HOXD11, SYP, SEPTIN14P12, FAM81A, RIMS3, KIAA0319, SFMBT1, KCTD14, LY6K, SPINT2, SLC48A1, WFDC2, PROC, TMEM52, SNTA1, RP13-726E6.2, FAM241B, CITED4, MAPK8IP2, RAP1GAP, PLEKHG4B, OTX1, CNFN, RBM11,
MAD2L2, CEP85, UCN2, KHDC1L, LDHD, CAMSAP3, SLCO4A1, TRIML1, RAB19, IFNLR1, CCNO, IL22RA1, TRIM7, LLGL2, MATN4, CTSV, RHEBL1, CDC42BPG, KIRREL2, ACAA2, RIPK4, PRR5-ARHGAP8, SMYD2, CLDN9, MTG2,
HUS1B, PRKAG2, RTN4R, PKMYT1, GPRC5C, NCAPH2, FBXL16, CLYBL, DSC3, DLX1, SERPINA6, MYBL2, MFN2, HMSD, FAM43B, GAD1, CRYBG2, KRT16, DMKN, POU5F1, CDT1, KIF2C, LBX1, MCIDAS, IRX2-DT,
STRA13, HENMT1, LRRC61, RAPGEF3, MT1XP1, HNF1B, HOXC13, CYP4F29P, IRX3, CATSPERQ, BAIAP2L1, MT1E, KRTAP2-4, H2AB2, GNMT, ASPNAT, C19orf33, KCNH2, DDX27, SPATA33, ITPKA, GREP1, E2F1, FAM25A, ECI1,
LHX1, AKAP1, SACK1B, WDR59, PTP4A3, SFN, TRAIP, RP11-1081M5.3, FAF1, RECQL4, GRIN2C, MYL3, CPT1B, OR2B6, NUDT1, CDK5RAP1, MT1X, ING5, CFAP144, RP4-800M22.1, OVOL2, CYC1, E2F2, RP11-501C14.7, MTUS2,
C14orf180, TUBB8B, TMEM191B, APOBEC3B, KRABD3, CFAP73, CACNB2, RPS6KA1, GPRC5D, SPDEF, EGR4, KLHDC4, SLC29A2, ENO1, VXN, GJB7, WDR62, NMU, DLL3, NSUN5, HAPLN2, OR2W6P, B4GALNT3, GRB7, CELSR2,
SHISA8, ADCY5, RBFA, ELFN1, NRG2, MACROD2, ALG1L1P, C11orf86, GPR3, HSD17B10, RHOV, USP2, MT2A, NELFCD, TNNI3K, GPRIN1, LA16C-60H5.7, NMD3P1, CBX7, SYNGR4, ZNF593, FOXRED1, SYT8, ACAT1, ADM5,
TCAP, RP11-141C7.2, RP1-34B20.4, ACTR5, PAIP2B, HSD11B2, PQBP1, MRPS30, RP11-203L2.3, SDHA, ADORA1, SETD6, GALR2, PADI1, CORT, CASP9, ALDH5A1, FBXO40, DHRS7C, BCL2L12, HRC, EPHA6, CFAP90, TUBB8, POLE,
DUSP9, UBE2S, DISP3, ATAD3B, HES6, HMGB2P1, ROPN1B, DRC10, MISP, CIB2, KLF14, AUNIP, RIPPLY2, CKM, RP11-109N23.6, NFS1, ID1, B4GALNT1, KCNK7, DNAI1, PRKAB1, MC1R, TOMM40, TRMU, UBE2C
